microRNA set: RP5-1142A6.5
Species: Homo sapiens
Database: miEAA, NPInter mature

microRNAs (5):
- hsa-miR-1271-3p
- hsa-miR-181b-3p
- hsa-miR-182-3p
- hsa-miR-543
- hsa-miR-96-5p
